Relations of Homo sapiens DUSP19 in curated interaction databases, through Pathway Commons

DUSP19 interacts with ACAD11 (IntAct/BioGRID) [PMID 26186194, 28514442, 33961781]; ACOT7 (BioGRID) [PMID 27432908]; ACTA1 (IntAct/BioGRID) [PMID 27880917]; ACTA2 (IntAct/BioGRID) [PMID 26186194, 28514442, 33961781]; ACTB (IntAct/BioGRID) [PMID 26186194, 28514442, 32296183]; ACTBL2 (IntAct/BioGRID) [PMID 27880917, 28514442]; ACTG1 (IntAct/BioGRID) [PMID 27880917]; ALAS1 (IntAct/BioGRID) [PMID 21516116, 25416956, 26186194, 28514442, 32296183, 33961781]; ALK (IntAct/BioGRID) [PMID 28065597]; AP3S1 (BioGRID) [PMID 27432908]; ARF5 (BioGRID) [PMID 27432908]; ARL8B (BioGRID) [PMID 27432908]; ATP5MF (BioGRID) [PMID 27432908]; AURKB (BioGRID) [PMID 31586073]; BLVRA (BioGRID) [PMID 27432908]; CAPN2 (BioGRID) [PMID 27432908]; CAPNS1 (BioGRID) [PMID 27432908]; CCT4 (BioGRID) [PMID 28675297]; CCT6B (BioGRID) [PMID 28675297]; CCT7 (BioGRID) [PMID 28675297]; CCT8 (BioGRID) [PMID 28675297]; CIT (BioGRID) [PMID 31586073]; CKB (BioGRID) [PMID 28675297]; CORO1C (IntAct/BioGRID) [PMID 28330616]; COX4I1 (BioGRID) [PMID 27432908].
DUSP19 interacts with COX5A (BioGRID) [PMID 27432908]; CUEDC1 (BioGRID) [PMID 26186194]; DBN1 (IntAct/BioGRID) [PMID 28330616]; DCTN2 (BioGRID) [PMID 27432908]; DHFR2 (BioGRID) [PMID 27432908]; DHPS (BioGRID) [PMID 27432908]; EGFR (IntAct/BioGRID) [PMID 28065597]; EIF5A (BioGRID) [PMID 27432908]; ELAVL1 (BioGRID) [PMID 19322201]; EPHA2 (IntAct/BioGRID) [PMID 28065597]; EPHB6 (IntAct/BioGRID) [PMID 28065597]; ERBB2 (IntAct/BioGRID) [PMID 28065597]; ERBB3 (IntAct/BioGRID) [PMID 28065597]; ERBB4 (IntAct/BioGRID) [PMID 28065597]; FEN1 (IntAct/BioGRID) [PMID 26186194, 28514442, 33961781]; FLT4 (IntAct/BioGRID) [PMID 28065597]; GANAB (BioGRID) [PMID 28675297]; GAPVD1 (BioGRID) [PMID 28675297]; GATD1 (BioGRID) [PMID 27432908]; GATD3 (BioGRID) [PMID 27432908]; GTPBP1 (BioGRID) [PMID 33961781]; HDDC2 (BioGRID) [PMID 27432908]; HDGFL2 (BioGRID) [PMID 26186194]; HIGD1A (BioGRID) [PMID 27432908]; HNF4A (BIND) [PMID 14988562].
DUSP19 interacts with HSPD1 (BioGRID) [PMID 28675297]; IGF1R (IntAct/BioGRID) [PMID 28065597]; INSR (IntAct/BioGRID) [PMID 28065597]; KDR (IntAct/BioGRID) [PMID 28065597]; LMTK2 (IntAct/BioGRID) [PMID 28065597]; MAP2K7 (BioGRID/HPRD) [PMID 11959861, 11959862]; MAP3K5 (BioGRID/HPRD) [PMID 11959862]; MAPK1 (BioGRID) [PMID 27432908]; MAPK9 (BioGRID/HPRD) [PMID 11959861]; MCM4 (BioGRID) [PMID 28675297]; MCM6 (BioGRID) [PMID 28675297]; MTFP1 (BioGRID) [PMID 27432908]; NAA30 (BioGRID) [PMID 27432908]; NAA35 (BioGRID) [PMID 27432908]; NARS1 (IntAct/BioGRID) [PMID 26186194, 28514442, 33961781]; NME1 (BioGRID) [PMID 27432908]; NRBP1 (BioGRID) [PMID 28675297]; NSF (BioGRID) [PMID 28675297]; NUDT10 (BioGRID) [PMID 27432908]; PARK7 (BioGRID) [PMID 27432908]; PFDN4 (BioGRID) [PMID 27432908]; PPP2CA (IntAct/BioGRID) [PMID 27880917]; PPP2R1A (IntAct/BioGRID) [PMID 27880917]; PPP2R2A (IntAct/BioGRID) [PMID 27880917]; PPP2R5B (BioGRID) [PMID 27432908].
DUSP19 interacts with PPP2R5D (IntAct/BioGRID) [PMID 27880917]; PRDX5 (BioGRID) [PMID 27432908]; PTK7 (IntAct/BioGRID) [PMID 28065597]; RAB13 (BioGRID) [PMID 27432908]; RAP1A (BioGRID) [PMID 27432908]; RCN1 (BioGRID) [PMID 28675297]; RHEB (BioGRID) [PMID 27432908]; ROR1 (IntAct/BioGRID) [PMID 28065597]; ROR2 (IntAct/BioGRID) [PMID 28065597]; S100A10 (BioGRID) [PMID 28675297]; SRM (BioGRID) [PMID 27432908]; STK26 (BioGRID) [PMID 27432908]; TCEA1 (IntAct/BioGRID) [PMID 26186194, 28514442]; TIMM17B (BioGRID) [PMID 27432908]; TIMMDC1 (BioGRID) [PMID 27432908]; TMEM223 (BioGRID) [PMID 27432908]; TMOD3 (BioGRID) [PMID 27432908]; TPM4 (IntAct/BioGRID) [PMID 28330616]; TPR (IntAct/BioGRID) [PMID 28330616]; UBR4 (BioGRID) [PMID 28675297]; USP5 (BioGRID) [PMID 28675297].